Organism: Gallus gallus
Source: Gene Ontology annotations
Aspect: biological process
Evidence codes: IEA electronic annotation

Genes annotated directly: involved in, IEA (7):
AMBRA1, CERS1, EIF2AK1, FBXO7, HTT, PARK2, VPS13D

Further genes annotated to more specific terms (2):
MUL1, PINK1

GO term: positive regulation of mitophagy
Any process that activates or increases the frequency, rate or extent of mitophagy.
Identifier: GO:1901526
Synonyms: positive regulation of macromitophagy; up regulation of macromitophagy; up-regulation of macromitophagy; upregulation of macromitophagy
Parent terms: is a positive regulation of macroautophagy; is a regulation of mitophagy; is a positive regulation of autophagy of mitochondrion
Regulates: positively regulates mitophagy
Child terms with annotated genes: positive regulation of type 2 mitophagy (3)
